Organism: Nakaseomyces glabratus CBS 138
Source: Candida Genome Database phenotype annotations

Genes whose perturbation gives this phenotype (1):
- FCY2 (cytosine permease): unspecified, haploid, classical genetics PMID:20617462

Phenotype: resistance to chemicals: decreased (5-fluorocytosine)
Parent terms: is a resistance to chemicals: decreased
